Organism: Drosophila melanogaster
Source: FlyBase phenotype annotations (phenotypic class, or the anatomical structure affected)

Genes whose perturbation gives this phenotype (1):
- acj6 (abnormal chemosensory jump 6): acj6<6> PMID:10804181

Phenotype: monopolar laminar cell L3
